Organism: Bos taurus
Source: Gene Ontology annotations
Aspect: cellular component
Evidence codes: IBA biological aspect of ancestor; IEA electronic annotation

Genes annotated directly (1):
- FCER1G: part of, IEA; IBA

GO term: Fc-epsilon receptor I complex
A protein complex composed of an Fc-epsilon RI alpha chain and an Fc-epsilon RI gamma chain dimer with or without an Fc-episilon RI beta chain and additional signaling components. The complex functions primarily as an activating receptor for IgE.
Identifier: GO:0032998
Synonyms: FceRI complex
Parent terms: is a Fc receptor complex
